Organism: Pseudomonas aeruginosa PAO1
Source: Gene Ontology annotations
Aspect: molecular function
Evidence codes: IBA biological aspect of ancestor; IEA electronic annotation

Genes annotated directly (3):
- folE1: enables, IEA; IBA
- folE2: enables, IEA; IBA
- PA5539: enables, IEA

GO term: GTP cyclohydrolase I activity
Catalysis of the reaction: GTP + H2O = 7,8-dihydroneopterin 3'-triphosphate + formate + H+.
Identifier: GO:0003934
Parent terms: is a GTP cyclohydrolase activity
